peroxisome biogenesis disorder 6B
Saccharomyces cerevisiae S288C, Alliance of Genome Resources disease annotations

A peroxisomal biogenesis disorder that is characterized by the overlapping phenotypes of neonatal adrenoleukodystrophy and infantile Refsum disease and that has material basis in compound heterozygous mutation in the PEX10 gene on chromosome 1p36.

Identifier: DOID:0081435
Synonyms: PBD6B
Parent terms: is a autosomal recessive disease; is a peroxisomal biogenesis disorder
Evidence codes: IEA electronic annotation

Associated genes (1):
- PEX10 (ubiquitin-protein ligase peroxin 10): implicated via orthology, IEA based on PEX10 (Hsa)
